Organism: Homo sapiens
Source: Gene Ontology annotations
Aspect: biological process
Evidence codes: IPI physical interaction; TAS traceable author statement

Genes annotated directly (1):
- LRRK2 (leucine rich repeat kinase 2): involved in, IPI with LRP6 PMID:22899650; TAS PMID:24115276

GO term: Wnt signalosome assembly
The aggregation, arrangement and bonding together of a set of components to form a Wnt signalosome.
Identifier: GO:1904887
Synonyms: LRP5/6 signalosome assembly; LRP5/6 signalosome formation; Wnt signalosome complex assembly; Wnt signalosome complex formation; Wnt signalosome formation; Wnt-LRP5/6 signalosome assembly
Parent terms: is a protein-containing complex assembly
